Kinase: SCYL3 (SCY1 like pseudokinase 3)
Species: Homo sapiens
Database: KEA3, PhosD.All library
Content: substrates predicted by PhosD

Predicted substrates (63):
ABL1 ACTN1 BLK BLNK BTK CAPN1 CBL CBLB CRK CRKL CSK FGR FYN GRAP2 GRB2 HCK INPP5D INPPL1 ITK ITSN1 ITSN2 LCK LCP2 LYN MNAT1
NCK1 NCK2 PIK3R1 PIK3R2 PLCG1 PTPN11 PTPN6 RNF10 RNF126 RNF2 SH2B2 SH3BP2 SHC1 SLA SLA2 SPTA1 SPTAN1 SRC STAP2 STAT5A STAT5B SYK TNS4 TRAF4 TRAF6
TRIM21 TRIM26 TRIM41 TRIM8 TYK2 UBASH3A UBASH3B USP39 USP5 VAV1 VAV2 YES1 ZAP70
